Disease: hemolytic anemia
Species: Mus musculus
Database: Rat Genome Database disease ontology annotations
Description: A normocytic anemia that is characterized by the rate of descruction of red blood cells exceeding the rate than they can be made.
Identifier: DOID:583
Parent terms: is a normocytic anemia
Child terms with annotated genes: Rh deficiency syndrome (1); hemolytic-uremic syndrome (47); hemoglobinuria (8); congenital hemolytic anemia (194); autoimmune hemolytic anemia (19); CD59 Deficiency (1); Glutathione Peroxidase Deficiency, Hemolytic Anemia possibly due to (1); Distal Renal Tubular Acidosis 4 with Hemolytic Anemia (2); Heme Oxygenase 1 Deficiency (1)
Evidence codes: IAGP association of genotype and phenotype; IMP mutant phenotype; ISO sequence orthology

Genes annotated directly (46):
- Hp (haptoglobin): ISO PMID:16637741
- Gsr (glutathione reductase): ISO from CTD PMID:13931269
- Fcgr3 (Fc receptor, IgG, low affinity III): ISO PMID:15982355
- Fas (Fas cell surface death receptor): ISO from ClinVar PMID:25741868
- Epo (erythropoietin): ISO from CTD PMID:10733367
- Abo (ABO, alpha 1-3-N-acetylgalactosaminyltransferase and alpha 1-3-galactosyltransferase): ISO PMID:3136561
- Klf1 (Kruppel-like transcription factor 1 (erythroid)): ISO from ClinVar PMID:21055716
- Pfkl (phosphofructokinase, liver, B-type): ISO from ClinVar
- Rhag (Rh associated glycoprotein): ISO PMID:10467273
- Gclc (glutamate-cysteine ligase, catalytic subunit): ISO from CTD PMID:10515893; ISO PMID:10733484
- Hmox1 (heme oxygenase 1): ISO from CTD PMID:9884342
- Spta1 (spectrin alpha, erythrocytic 1): ISO from ClinVar PMID:25741868
- Sod2 (superoxide dismutase 2, mitochondrial): IMP PMID:11304553
- A2m (alpha-2-macroglobulin): ISO PMID:11952820
- Pgk1 (phosphoglycerate kinase 1): ISO PMID:16740138
- Adamts13 (ADAM metallopeptidase with thrombospondin type 1 motif 13): ISO from ClinVar PMID:21676167
- Clcn7 (chloride channel, voltage-sensitive 7): ISO from ClinVar PMID:25741868
- Cfi (complement component factor i): ISO from ClinVar PMID:25741868
- Acp5 (acid phosphatase 5, tartrate resistant): ISO from ClinVar PMID:21217752
- Slc4a1 (solute carrier family 4 (anion exchanger), member 1): ISO from CTD PMID:16227998; ISO from ClinVar PMID:25741868
- Tpi1 (triosephosphate isomerase 1): ISO from CTD PMID:2876430
- Pklr (pyruvate kinase liver and red blood cell): ISO from ClinVar PMID:25741868
- Abca3 (ATP-binding cassette, sub-family A member 3): ISO from ClinVar PMID:25741868
- Aars1 (alanyl-tRNA synthetase 1): ISO from ClinVar PMID:25741868
- Alas2 (aminolevulinic acid synthase 2, erythroid): ISO PMID:17082564
- Gpi1 (glucose-6-phosphate isomerase 1): IAGP PMID:22930244; ISO from ClinVar PMID:25741868; ISO from CTD PMID:8822954
- Hbb-b1 (hemoglobin, beta adult major chain): ISO from ClinVar PMID:10804732
- G6pdx (glucose-6-phosphate dehydrogenase X-linked): ISO from ClinVar PMID:12064901; ISO from CTD PMID:2502894
- Elac2 (elaC ribonuclease Z 2): ISO from ClinVar PMID:23849775
- Piezo1 (piezo-type mechanosensitive ion channel component 1): ISO from ClinVar PMID:25741868
- Epb41 (erythrocyte membrane protein band 4.1): IMP PMID:9927493
- Sptb (spectrin beta, erythrocytic): ISO from ClinVar PMID:25741868; ISO from CTD PMID:9005995
- Pkd1 (polycystin 1, transient receptor potential channel interacting): ISO from ClinVar PMID:25741868
- Ak1 (adenylate kinase 1): ISO PMID:10233365
- Ap4m1 (adaptor-related protein complex AP-4, mu 1): ISO from ClinVar PMID:24700674
- Wdfy3 (WD repeat and FYVE domain containing 3): ISO from ClinVar PMID:25741868
- Ifna2 (interferon alpha 2): ISO from CTD PMID:11010742
- Smarca4 (SWI/SNF related, matrix associated, actin dependent regulator of chromatin, subfamily a, member 4): ISO from ClinVar PMID:22426308
- Col4a1 (collagen, type IV, alpha 1): ISO from CTD PMID:23225343
- Tcirg1 (T cell, immune regulator 1, ATPase, H+ transporting, lysosomal V0 protein A3): ISO from ClinVar PMID:25741868
- Dock11 (dedicator of cytokinesis 11): ISO from ClinVar
- Itpa (inosine triphosphatase (nucleoside triphosphate pyrophosphatase)): ISO from CTD PMID:20547162 | treatment, ISO PMID:21274861; ISO PMID:23933495
- Cd46 (CD46 antigen, complement regulatory protein): ISO from ClinVar PMID:25741868
- Gnb2 (guanine nucleotide binding protein (G protein), beta 2): ISO from ClinVar PMID:25741868
- Lrba (LPS-responsive beige-like anchor): ISO from ClinVar PMID:25741868
- Eif2ak1 (eukaryotic translation initiation factor 2 alpha kinase 1): ISO from CTD PMID:25411909

Further genes annotated to more specific terms (226):
Aars2, Abcc6, Ackr1, Acta1, Adamts3, Add2, Aire, Alad, Alb, Ammecr1, Ank1, Ap3b1, Apob, Apoe, Arid1a, Arid1b, Ascc1, Atp11c, Atrx, Baat, Bcl11a, C1galt1c1, C2, C3, C3ar1,
Cacna1h, Cad, Calcrl, Cask, Cbl, Ccbe1, Ccl2, Ccl3, Cd36, Cd40lg, Cd59b, Cdan1, Cdc42, Cdin1, Cfb, Cfh, Cfhr1, Cfhr2, Cftr, Chrna1, Cln5, Col1a1, Col4a3, Col4a4, Col4a5,
Cox4i2, Ctla4, Ctsa, Cttn, Cxcr4, Cyb5a, Cyb5r3, Cyp1a2, Cyp2c38, Cyp2c66, Dgke, Dhcr24, Dhodh, Diaph1, Diaph3, Dnah14, Dnase1l3, Dock8, Ehbp1l1, Epb42, Ephb4, F2, F3, Fen1, Flt4,
Flvcr1, Fos, Foxc2, Foxp3, Fzd6, Galnt14, Gata1, Gba1, Gcdh, Gch1, Gh, Gldn, Gp1ba, Gpx1, Gss, Gstm1, Gstt1, Gusb, H2-Aa, H2-Ab1, Hagh, Hamp, Hba-a1, Hba-a2, Hbb,
Hbb-b2, Hbb-bh1, Hbb-y, Hbs1l, Hc, Hfe, Hk1, Hmbs, Ifng, Igfbp3, Ikbkg, Il10, Il1a, Il1b, Il1rl1, Il1rn, Il5, Il6, Ins2, Irak4, Kcnn4, Kif19a, Kif23, Lamb2, Lars2,
Lbr, Lcn2, Lpin2, Lztr1, Man2a1, Mbl2, Mdfic, Mdm2, Mgat2, Mmachc, Mocs3, Mpdu1, Mthfr, Mybphl, Myh9, Myo18a, Myom1, Myrf, Neb, Neu1, Nfe2l2, Nfkb1, Nhej1, Nkx2-5, Nos3,
Notch2, Nphp4, Nppb, Nqo1, Nsd1, Nt5c3, Ntrk1, Pafah1b1, Pde9a, Pecam1, Pgf, Piga, Pigt, Pjvk, Pla2g7, Pla2r1, Plat, Pon1, Ppp1r15a, Prf1, Prkar1a, Prpf19, Ptpn11, Racgap1, Rapsn,
Rhd, Rit1, Rnf213, Rock2, Ryr1, Ryr3, Sec23b, Selp, Serpina11, Serpinf1, Sftpa1, Shoc2, Slc12a1, Slc14a1, Slc17a5, Slc26a3, Slc35a2, Slc7a7, Smarcal1, Smarcb1, Sos1, Sufu, Svopl, Szt2, Tbce,
Tbx1, Tert, Tfr2, Tfrc, Tgfb1, Thbd, Thsd1, Tk2, Tmem67, Tnf, Tnnt2, Tpp2, Trio, Tsen2, Tslp, Ube2q2, Ubn1, Umps, Vcam1, Vegfa, Vps13d, Vps4a, Wdr44, Wdr72, Zmiz1,
Zrsr2
